# familial encephalopathy with neuroserpin inclusion bodies

Organism: Rattus norvegicus
Source: Alliance of Genome Resources disease annotations
Evidence codes: IEA electronic annotation

A neurodegenerative disease that is characterized by intraneuronal inclusions of mutant neuroserpin resulting in progressive encephalopathy, dementia and seizures and has material basis in a mutation in the SERPINI1 gene inherited in an in autosomal dominant pattern.

Associated genes (12):
- Serpind1 (serpin family D member 1): implicated via orthology, IEA based on srp-2 (Cel)
- Serpini1 (serpin family I member 1): implicated via orthology, IEA based on SERPINI1 (Hsa), Serpini1 (Mmu), srp-2 (Cel)
- Agt (angiotensinogen): implicated via orthology, IEA based on srp-2 (Cel)
- Serpine1 (serpin family E member 1): implicated via orthology, IEA based on srp-2 (Cel)
- Serpinb1a (serpin family B member 1A): implicated via orthology, IEA based on srp-2 (Cel)
- Serpinc1 (serpin family C member 1): implicated via orthology, IEA based on srp-2 (Cel)
- Serpinf2 (serpin family F member 2): implicated via orthology, IEA based on srp-2 (Cel)
- Serping1 (serpin family G member 1): implicated via orthology, IEA based on srp-2 (Cel)
- Serpini2 (serpin family I member 2): implicated via orthology, IEA based on srp-2 (Cel)
- Serpinb11 (serpin family B member 11): implicated via orthology, IEA based on srp-2 (Cel)
- Serpinb7 (serpin family B member 7): implicated via orthology, IEA based on SERPINB7 (Hsa), srp-2 (Cel)
- Serpine2 (serpin family E member 2): implicated via orthology, IEA based on srp-2 (Cel)

Identifier: DOID:0050831
Synonyms: familial dementia with neuroserpin inclusion bodies; familial encephalopathy with Collins bodies; FENIB; SERPINI1-related disorder
Parent terms: is a autosomal dominant disease; is a Nervous System Heredodegenerative Disorders; is a Myoclonic Epilepsies
